# positive regulation of vascular associated smooth muscle cell differentiation

Organism: Rattus norvegicus
Source: Gene Ontology annotations
Aspect: biological process
Evidence codes: IDA direct assay; IEA electronic annotation; ISO sequence orthology

Any process that activates or increases the frequency, rate or extent of vascular smooth muscle cell differentiation.

Genes annotated directly (2):
- Mir18a (microRNA 18a): involved in, IDA (occurs in vascular associated smooth muscle cell; part of positive regulation of phenotypic switching) PMID:25089138
- Sod2 (superoxide dismutase 2): involved in, IEA; ISO

Genes annotated directly: involved in, ISO (6):
- Eng (endoglin)
- Mir21 (microRNA 21)
- Mir125b2 (microRNA 125b-2)
- Mir140 (microRNA 140)
- Kit (KIT proto-oncogene receptor tyrosine kinase)
- Mir125b1 (microRNA 125b-1)

Further genes annotated to more specific terms (6):
- Cth (cystathionine gamma-lyase)
- Efemp2 (EGF-like fibulin extracellular matrix protein 2)
- Gper1 (G protein-coupled estrogen receptor 1)
- Mir145 (microRNA 145)
- Mir322 (microRNA 322)
- Mir322-2 (microRNA mir-322-2)

Identifier: GO:1905065
Synonyms: positive regulation of vascular smooth muscle cell differentiation; positive regulation of VSMC differentiation; up regulation of vascular associated smooth muscle cell differentiation; up regulation of vascular smooth muscle cell differentiation; up regulation of VSMC differentiation; up-regulation of vascular associated smooth muscle cell differentiation
Parent terms: is a positive regulation of smooth muscle cell differentiation; is a regulation of vascular associated smooth muscle cell differentiation
Regulates: positively regulates vascular associated smooth muscle cell differentiation
Child terms with annotated genes: positive regulation of aortic smooth muscle cell differentiation (4); positive regulation of cardiac vascular smooth muscle cell differentiation (2)
